microRNA set: positive regulation of canonical Wnt signaling pathway
Species: Mus musculus
Database: miEAA, miRPathDB GO Biological process mature

microRNAs (2):
mmu-miR-291a-5p, mmu-miR-291b-5p
